Organism: Xenopus laevis
Source: Xenbase phenotype annotations

Genes whose perturbation gives this phenotype (17):
- kmt5b.L (lysine methyltransferase 5B L homeolog): morpholino injection PMID:37116939
- htt.L (huntingtin L homeolog): morpholino injection PMID:26192473
- dse.S (dermatan sulfate epimerase S homeolog): morpholino injection PMID:27101845
- dse.L (dermatan sulfate epimerase L homeolog): morpholino injection PMID:27101845
- kmt5c.L (lysine (K)-specific methyltransferase 5C L homeolog): morpholino injection PMID:37116939
- gsc.S (goosecoid homeobox S homeolog): morpholino injection PMID:38522664
- tbx20.L (T-box 20 L homeolog): mRNA injection PMID:14550786
- otud3.L (OTU deubiquitinase 3 L homeolog): morpholino injection PMID:36503125
- cdx1.S (caudal type homeobox 1 S homeolog): morpholino injection PMID:38522664
- rab7a.L (RAB7A, member RAS oncogene family L homeolog): morpholino injection PMID:34096568
- gpx3.S (glutathione peroxidase 3 S homeolog): morpholino injection PMID:33322741
- gpx3.L (glutathione peroxidase 3 L homeolog): morpholino injection PMID:33322741
- cdx1.L (caudal type homeobox 1 L homeolog): morpholino injection PMID:38522664
- kmt5b.S (lysine methyltransferase 5B S homeolog): morpholino injection PMID:37116939
- gsc.L (goosecoid homeobox L homeolog): morpholino injection PMID:38522664
- htt.S (huntingtin S homeolog): morpholino injection PMID:26192473
- kmt5c.S (lysine (K)-specific methyltransferase 5C S homeolog): morpholino injection PMID:37116939

Phenotype: decreased length of tail
Decreased length or shortening of the tail.
Identifier: XPO:0103577
Synonyms: short tail
